CHEMBL1255966
Homo sapiens, DSigDB

Evidence: PubChem bioassay activity

Targets (5):
- DRD1 (dopamine receptor D1)
- DRD2 (dopamine receptor D2)
- DRD3 (dopamine receptor D3)
- HTR5A (5-hydroxytryptamine receptor 5A)
- KCNH2 (potassium voltage-gated channel subfamily H member 2): Potency 2.2387 uM
